Lateral Sclerosis
Homo sapiens, Harmonizome dataset DisGeNET Gene-Disease Associations

A motor neuron disease characterized by painless but progressive weakness and stiffness of the muscles of the legs. (Human Disease Ontology, DOID_230)

Link: https://www.disgenet.org/browser/0/1/0/C0154682
Set type: disease
Association: gene-disease associations curated from genetic association studies
Measurement: genetic association by data aggregation from genome-wide association and other genetic association studies

Genes (19):
ALS2, ANG, C9orf72, CSF2, CTSC, FIG4, FUS, IGFALS, LAMC2, PNPLA6, PRDX3, SIGMAR1, SOD1, SPAST, SPG7, TARDBP, TRPM2, VEGFA, VIM
